# cell adhesion (GO:0007155)

Organism: Mus musculus
Source: miEAA, GO Annotations indirect mature

microRNAs (214):
mmu-miR-329-3p, mmu-miR-378a-3p, mmu-miR-1954, mmu-miR-362-5p, mmu-miR-5101, mmu-miR-466l-3p, mmu-miR-1968-5p, mmu-miR-3473a, mmu-miR-339-5p, mmu-miR-694, mmu-miR-5123, mmu-miR-1903, mmu-miR-669b-5p, mmu-miR-3572-3p, mmu-miR-677-5p, mmu-miR-466q, mmu-miR-449a-5p, mmu-miR-1192, mmu-miR-21a-5p, mmu-miR-3087-3p, mmu-miR-297a-5p, mmu-miR-369-3p, mmu-miR-143-5p, mmu-miR-669f-3p, mmu-miR-532-3p,
mmu-miR-1195, mmu-miR-20b-5p, mmu-miR-124-3p, mmu-miR-136-5p, mmu-miR-27b-3p, mmu-miR-802-5p, mmu-miR-19b-3p, mmu-miR-5120, mmu-miR-3110-5p, mmu-miR-466i-3p, mmu-miR-692, mmu-miR-199a-5p, mmu-miR-203-5p, mmu-miR-432, mmu-miR-150-5p, mmu-miR-200a-3p, mmu-miR-29a-3p, mmu-miR-883a-5p, mmu-miR-122-5p, mmu-miR-208b-3p, mmu-miR-425-5p, mmu-miR-33-5p, mmu-miR-34c-5p, mmu-miR-5125, mmu-miR-759,
mmu-miR-320-3p, mmu-miR-10a-5p, mmu-miR-377-3p, mmu-miR-495-3p, mmu-miR-762, mmu-miR-409-5p, mmu-miR-484, mmu-miR-3470a, mmu-miR-301b-3p, mmu-miR-374b-5p, mmu-miR-31-5p, mmu-miR-93-5p, mmu-miR-666-3p, mmu-miR-3089-5p, mmu-miR-674-5p, mmu-miR-409-3p, mmu-miR-466m-5p, mmu-miR-434-3p, mmu-miR-3108-5p, mmu-miR-20a-5p, mmu-miR-24-3p, mmu-miR-3470b, mmu-miR-290a-5p, mmu-miR-337-3p, mmu-miR-181d-5p,
mmu-miR-466f-3p, mmu-miR-223-3p, mmu-miR-467f, mmu-miR-3072-3p, mmu-miR-466i-5p, mmu-miR-324-3p, mmu-miR-710, mmu-miR-3473d, mmu-miR-5127, mmu-miR-135b-5p, mmu-miR-467h, mmu-miR-690, mmu-miR-665-3p, mmu-miR-140-3p, mmu-miR-29b-1-5p, mmu-miR-212-5p, mmu-let-7e-5p, mmu-miR-466f, mmu-miR-224-5p, mmu-miR-146a-5p, mmu-miR-669m-5p, mmu-miR-3064-3p, mmu-miR-449b, mmu-miR-669e-5p, mmu-miR-1933-3p,
mmu-miR-804, mmu-miR-1949, mmu-miR-3065-5p, mmu-miR-155-5p, mmu-miR-1a-3p, mmu-miR-3102-3p, mmu-miR-1264-3p, mmu-miR-195a-5p, mmu-miR-3067-5p, mmu-miR-362-3p, mmu-miR-132-3p, mmu-miR-206-3p, mmu-miR-15b-5p, mmu-miR-3473b, mmu-miR-3102-5p, mmu-miR-421-3p, mmu-miR-26a-5p, mmu-miR-717, mmu-miR-34a-5p, mmu-miR-466k, mmu-miR-342-3p, mmu-miR-106b-5p, mmu-miR-1199-5p, mmu-miR-343, mmu-miR-214-3p,
mmu-miR-17-5p, mmu-miR-466l-5p, mmu-miR-1190, mmu-miR-669m-3p, mmu-let-7b-5p, mmu-miR-219a-5p, mmu-miR-466d-5p, mmu-miR-5135, mmu-miR-7b-5p, mmu-miR-669c-3p, mmu-miR-181b-5p, mmu-miR-3083-5p, mmu-miR-488-3p, mmu-miR-466j, mmu-miR-466n-5p, mmu-miR-466h-5p, mmu-miR-207, mmu-miR-26a-1-3p, mmu-miR-30e-5p, mmu-miR-3082-5p, mmu-miR-673-5p, mmu-miR-758-3p, mmu-miR-185-5p, mmu-miR-9-5p, mmu-miR-139-5p,
mmu-miR-129-5p, mmu-miR-706, mmu-miR-471-3p, mmu-miR-331-5p, mmu-miR-497a-5p, mmu-miR-181c-5p, mmu-miR-149-5p, mmu-miR-3473c, mmu-miR-297b-5p, mmu-miR-1929-5p, mmu-miR-15a-5p, mmu-miR-125b-2-3p, mmu-miR-106a-5p, mmu-miR-1892, mmu-miR-344e-3p, mmu-miR-466f-5p, mmu-miR-743b-3p, mmu-miR-338-5p, mmu-miR-203-3p, mmu-miR-323-5p, mmu-miR-680, mmu-miR-340-5p, mmu-miR-322-5p, mmu-miR-3097-3p, mmu-miR-26b-5p,
mmu-miR-539-5p, mmu-miR-875-3p, mmu-miR-499-5p, mmu-miR-871-5p, mmu-miR-344d-3p, mmu-miR-709, mmu-miR-327, mmu-miR-126a-5p, mmu-miR-431-5p, mmu-miR-126a-3p, mmu-miR-1298-5p, mmu-miR-10b-5p, mmu-miR-141-3p, mmu-miR-467e-5p, mmu-miR-1906, mmu-miR-1897-5p, mmu-miR-297c-5p, mmu-miR-292a-5p, mmu-miR-449c-5p, mmu-miR-743a-3p, mmu-miR-541-5p, mmu-miR-410-3p, mmu-miR-133a-3p, mmu-miR-882, mmu-miR-761,
mmu-miR-511-3p, mmu-miR-181a-5p, mmu-miR-27a-3p, mmu-miR-350-3p, mmu-miR-16-5p, mmu-miR-34b-5p, mmu-miR-470-5p, mmu-miR-5098, mmu-miR-208a-3p, mmu-miR-23b-3p, mmu-miR-1907, mmu-miR-668-3p, mmu-miR-135a-5p, mmu-miR-374c-5p
